Organism: Escherichia coli K-12
Source: Gene Ontology annotations
Aspect: molecular function
Evidence codes: IEA electronic annotation; IMP mutant phenotype

Genes annotated directly (1):
- plsX (putative phosphate acyltransferase): enables, IMP PMID:6094487; IEA

GO term: phosphate:acyl-[acyl carrier protein] acyltransferase activity
Catalysis of the reaction: a fatty acyl-[acyl-carrier protein] + orthophosphate = acyl phosphate + [acyl-carrier protein].
Identifier: GO:0043811
Parent terms: is a acyltransferase activity, transferring groups other than amino-acyl groups
